microRNA set: GO0015630 microtubule cytoskeleton
Species: Rattus norvegicus
Database: miEAA, miRWalk GO mature

microRNAs (1):
rno-miR-290
